Organism: Homo sapiens
Source: ChEA3 tissue library, pancreas
Content: genes co-expressed with the factor in samples of this tissue

Co-expressed genes (300):
IGF2BP1, COL4A6, PCDHB2, COL4A5, FRAS1, AMOT, MEX3A, PLEKHA8, LAMA1, LIN28B, TGIF2, DPY19L3, CBX2, GTF2IP4, FREM2, TRIM24, HIC2, NLGN4X, PCDHGB4, SOX11, HEPH, AC104131.1, CDH6, FBN3, LRRN1,
PRTG, CDH2, ARID3A, GUCY1A2, TEAD2, FZD5, C5, ACVR2B, KDM6A, IGSF3, PTPRG, CLDN6, SOX4, TRIM71, ARL5B, CLDN19, PXDN, MAGED4B, SBK1, LRP6, DBN1, ADGRL2, PCDHB5, SCUBE3, ARID3B,
SMIM10L2A, SERINC5, TYRO3, NR6A1, ADGRA3, ZNF286A, ACSS3, DIPK2A, COL26A1, SLC2A3, DSC2, CCDC8, LAMB1, SALL4, ADGRL3, MYH10, ZNF532, FOXA1, GLDC, EPHA6, CTNND2, LYPD6, SINHCAF, IGDCC4, SSC4D,
TSPAN6, SPMIP5, CD276, CASK, PURG, CCNJ, TET1, ADAMTS16, IGDCC3, CRACD, GYG2, APOE, LAPTM4B, FLRT2, RHOU, ENC1, SP8, PABPC4L, CADM4, FLRT3, HTR1E, TBC1D16, LIN28A, DNMT3A, NINL,
AGPAT4, IPO5P1, LRIG3, GPR161, UBTD2, CTD-2005D20.1, ANOS1, NIPSNAP1, LYPD6B, NREP, ADAMTS7, SEMA6A, SMO, P3H1, VEZT, EXOC7, PAPSS1, CTPS2, RAB11FIP4, ZMYM3, LLGL1, AGO1, GPC6, PCDHA10, SERPINH1,
VWCE, FIGNL2, TMTC4, B3GALT1, QPRT, DCAF12L2, AASS, FREM1, MEGF10, SERPINA11, N4BP2, GATA6, PARD6G, ZBTB39, RELN, MYCN, FGFR2, JAG1, SELENOP, OTX2, FZD7, SMIM10L2B, FAT3, CKAP4, TUBB2B,
GATA4, FGD6, GAL3ST3, MACROH2A2, ADAMTS19, PLA2G12B, CPXM1, ENAH, CGN, MTTP, ISX, CAVIN4, ZNF48, USP22, PLPPR3, RCOR2, DCX, MARCKSL1, TP53INP1, KCTD16, RBFOX2, ARHGAP42, GREB1, E2F5, MSANTD3-TMEFF1,
CPN1, FNBP1L, AC243790.1, PLCG1, SPRING1, FAM171A2, MFAP2, IL17RD, UNC93A, IGLON5, FBLN1, ROR2, HABP2, SALL1, RAD1P2, BMF, TMEM178A, ZFP42, AFDN, TUBB3, LYPD1, VANGL2, ROBO1, PBX2, SH3PXD2B,
SLC2A14, AKR1D1, FARP1, YPEL4, BRSK1, GRIP1, PLCL1, PTPRD, NUAK1, CECR2, SMARCAD1, KEL, RP11-350D17.3, SNCAIP, LHFPL1, LDHB, F2, AMHR2, PCDHGA11, NHSL1, RP11-344E13.1, GPC2, TIA1, PRKAB2, LRP2,
ELAPOR2, KDM4A, HNF4A, GTF2I, EPHB4, FSTL1, CGA, NNAT, VTN, CNTNAP2, ZNF260, GPRC5C, PROX1, SLIT3, KDM1A, SLC7A3, PLCD1, TCF12, PROM1, FN1, FZD2, ARHGAP42P2, HYCC1, EMID1, TLN2,
TNFRSF10B, PANK1, CUX2, TMEM144, CNTNAP4, SMTNL2, GUCA1A, GPR50, PRSS35, TMEM200C, PLS3, BMP2, ADAMTS9, APOA1, HMGA2, CCDC141, NXPH2, SORD, ZNF738, ZSCAN2, CRISPLD1, CTD-2342I9.1, OCLN, TF, BDH2,
SLC30A10, COL25A1, TLE1, PLD1, AK4, CD24, KLHL23, VCAN, CTNNB1, NRG3, MEX3C, B4GALNT4, NONO, MOXD1, PLEKHG4B, UNC5C, DPP10, SALL2, LIN7A, ANGPT2, DUSP5, ART5, IGF2, KCNH5, CEMIP2

Transcription factor: KDM5B (lysine demethylase 5B)
